Preauricular skin tag
Homo sapiens, Enrichr library DisGeNET

Set type: genes associated with a disease
Resource: https://www.disgenet.org

Genes (24):
ARID1B, ALX3, SIX5, GPC4, GNAI3, CTBP1, FGFRL1, TXNL4A, DACT1, SALL1, FGFR1, EYA1, UBE3B, NSD2, LETM1, GPC3, EFTUD2, CPLX1, KIF7, SIX1, SF3B4, SYNGAP1, FLNB, B3GLCT
